larval segment
Drosophila melanogaster, FlyBase phenotype annotations (phenotypic class, or the anatomical structure affected)

Any segment of the larva.

Identifier: FBbt:00001729
Parent terms: is a segment; part of larva
Child terms with annotated genes: larval head segment (83); larval thoracic segment (373); larval abdominal segment (288); larval neuromere (128)
Further genes annotated only to more specific terms: 681

Genes whose perturbation gives this phenotype (2):
- Pc (Polycomb): Pc<26865.4> PMID:7555711; Pc<23937.4A> PMID:7555711; Pc<15> PMID:7555711
- ftz (fushi tarazu): ftz<αTub84B.PA> PMID:14654217; ftz<Δ257-316.αTub84B> PMID:14654217
